GO term: enzyme inhibitor activity
Species: Dictyostelium discoideum
Database: Gene Ontology annotations
Description: A molecular function regulator that reduces a catalytic activity.
Identifier: GO:0004857
Parent terms: is a enzyme regulator activity; is a molecular function inhibitor activity
Child terms with annotated genes: GTPase inhibitor activity (2); telomerase inhibitor activity (2); cyclase inhibitor activity (2); kinase inhibitor activity (11); phosphatase inhibitor activity (4); peptidase inhibitor activity (10); ubiquitin-protein transferase inhibitor activity (1)
Aspect: molecular function
Evidence codes: IDA direct assay

Genes annotated directly (1):
- pdiA (cAMP phosphodiesterase inhibitor): enables, IDA (has input pdsA) PMID:230476

Further genes annotated to more specific terms (32):
- acbA (acyl-CoA binding protein)
- cpiA (cystatin A1)
- cpiB (cystatin A2)
- cpiC (cystatin A3)
- cpras2 (Ras GTPase domain-containing protein)
- DDB_G0268786 (hypothetical protein)
- DDB_G0269462 (ubiquitin domain-containing protein)
- DDB_G0269608 (hypothetical protein)
- DDB_G0270118 (hypothetical protein)
- DDB_G0271728 (hypothetical protein)
- DDB_G0274505 (hypothetical protein)
- DDB_G0274699 (hypothetical protein)
- DDB_G0282851 (hypothetical protein)
- DDB_G0283571 (hypothetical protein)
- DDB_G0284479 (hypothetical protein)
- DDB_G0284549 (rare lipoprotein A domain-containing protein)
- DDB_G0286375 (hypothetical protein)
- DDB_G0287873 (hypothetical protein)
- DDB_G0288913 (hypothetical protein)
- dpiA (protein phosphatase inhibitor 2)
- gefA (Ras guanine nucleotide exchange factor)
- ndrC (NDR family protein kinase)
- p2xA (P2X receptor)
- pdeD (beta-lactamase domain-containing protein)
- pdeE (beta-lactamase domain-containing protein)
- pikA (phosphatidylinositol-4,5-diphosphate 3-kinase)
- pikB (phosphatidylinositol-4,5-diphosphate 3-kinase)
- pkaC (PKA family protein kinase)
- pkaR (protein kinase A regulatory subunit)
- psmF1 (proteasome inhibitor PI31 subunit)
- rasD (Ras GTPase)
- rmp (RNA polymerase II subunit 5-mediating protein)
